# GAGAUGA

Organism: Sus scrofa
Source: miEAA, miRBase Seed family mature

microRNAs (1):
ssc-miR-143-3p
